Organism: Gallus gallus
Source: Gene Ontology annotations
Aspect: biological process
Evidence codes: IEA electronic annotation

Genes annotated directly (1):
- SLC2A5 (solute carrier family 2 member 5): involved in, IEA

GO term: response to fructose
Any process that results in a change in state or activity of a cell or an organism (in terms of movement, secretion, enzyme production, gene expression, etc.) as a result of a fructose stimulus.
Identifier: GO:0009750
Synonyms: response to fructose stimulus
Parent terms: is a response to hexose
Child terms with annotated genes: cellular response to fructose stimulus (1)
